Gene list: hsa-miR-130b-5p
Species: Homo sapiens
Database: Harmonizome dataset MiRTarBase microRNA Targets
Link: http://mirtarbase.mbc.nctu.edu.tw/php/detail.php?mirtid=MIRT038280
Set type: microRNA
Association: target gene-microRNA associations from low-throughput or high-throughput microRNA targeting studies
Measurement: association by data aggregation

Genes (57):
PSD3, SMIM12, FASN, HSPA8, DDX3X, PTMA, RUMY1, MT-ND6, CHD1, PPP1R12C, EMC1, DPYSL5, MTPN, RPL36AL, MYBPC1, BRAT1, OGDHL, MEIS3, TTC3, POLD3, NOTCH2, PAGR1, IKZF2, COPB1, CGNL1,
HNRNPR, MFSD6, CSE1L, ADPRS, JMY, PCDHGB4, EP300, MACC1, SSH2, HSPA1B, RPL8, PDS5A, CDC37L1, NCOR2, RNF10, SMG5, PTPN11, TMEM167A, SECISBP2, SRCAP, WEE1, AAMP, COX6B1, ALDH1B1, VCL,
DZIP3, PDHA1, CDC5L, MID1, ASF1B, HBS1L, HELZ
